GOMF_NEUTRAL_L_AMINO_ACID_SODIUM_SYMPORTER_ACTIVITY
Mus musculus, MSigDB 2026.2.Mm, GO molecular function

neutral L-amino acid:sodium symporter activity

Exact source: GO:0005295

Members (10):
Slc38a1, Slc38a2, Slc38a3, Slc38a4, Slc38a7, Slc6a15, Slc6a17, Slc6a19, Slc6a5, Slc6a9
